negative regulation of cell proliferation involved in heart morphogenesis (GO:2000137)
Mus musculus, miEAA, GO Annotations indirect mature

microRNAs (7):
- mmu-miR-17-5p
- mmu-miR-106b-5p
- mmu-miR-363-3p
- mmu-miR-20a-5p
- mmu-miR-153-3p
- mmu-miR-137-3p
- mmu-miR-92a-3p
